microRNA set: SLC35A1
Species: Homo sapiens
Database: miEAA, NPInter mature

microRNAs (87):
- hsa-miR-1184
- hsa-miR-1200
- hsa-miR-1231
- hsa-miR-1237-3p
- hsa-miR-1243
- hsa-miR-1246
- hsa-miR-1260a
- hsa-miR-1260b
- hsa-miR-1261
- hsa-miR-1287-5p
- hsa-miR-1290
- hsa-miR-1305
- hsa-miR-142-3p
- hsa-miR-148b-3p
- hsa-miR-151a-3p
- hsa-miR-188-3p
- hsa-miR-194-5p
- hsa-miR-1976
- hsa-miR-205-3p
- hsa-miR-21-3p
- hsa-miR-221-3p
- hsa-miR-223-3p
- hsa-miR-2276-3p
- hsa-miR-27b-3p
- hsa-miR-302a-3p
- hsa-miR-31-3p
- hsa-miR-3116
- hsa-miR-3120-3p
- hsa-miR-3134
- hsa-miR-3159
- hsa-miR-3168
- hsa-miR-3182
- hsa-miR-320a-3p
- hsa-miR-320b
- hsa-miR-320c
- hsa-miR-320d
- hsa-miR-337-3p
- hsa-miR-33a-3p
- hsa-miR-342-3p
- hsa-miR-34a-3p
- hsa-miR-362-3p
- hsa-miR-373-3p
- hsa-miR-374b-3p
- hsa-miR-376a-5p
- hsa-miR-409-3p
- hsa-miR-410-3p
- hsa-miR-411-3p
- hsa-miR-425-3p
- hsa-miR-4254
- hsa-miR-4288
- hsa-miR-4308
- hsa-miR-4312
- hsa-miR-4324
- hsa-miR-452-3p
- hsa-miR-489-3p
- hsa-miR-490-3p
- hsa-miR-495-3p
- hsa-miR-499a-3p
- hsa-miR-500b-5p
- hsa-miR-502-3p
- hsa-miR-509-3-5p
- hsa-miR-509-3p
- hsa-miR-512-3p
- hsa-miR-513a-3p
- hsa-miR-519c-3p
- hsa-miR-520g-3p
- hsa-miR-520h
- hsa-miR-532-3p
- hsa-miR-541-3p
- hsa-miR-544b
- hsa-miR-548b-3p
- hsa-miR-548n
- hsa-miR-548o-3p
- hsa-miR-581
- hsa-miR-589-3p
- hsa-miR-590-3p
- hsa-miR-600
- hsa-miR-602
- hsa-miR-603
- hsa-miR-607
- hsa-miR-616-3p
- hsa-miR-619-3p
- hsa-miR-632
- hsa-miR-646
- hsa-miR-654-3p
- hsa-miR-9-3p
- hsa-miR-924
